microRNA: mmu-miR-7233-5p
Species: Mus musculus
Database: DIANA-TarBase v9

Targets supported by HITS-CLIP (13):
Cd3e, Scd2, Sik2, Ago2, Cggbp1, Mov10, Phf21a, Zfp507, Susd6, Zfr, Ccdc12, Eif4g2, Sh3pxd2a
